Organism: Homo sapiens
Source: Harmonizome dataset CTD Gene-Chemical Interactions
Set type: chemical
Association: gene-chemical associations by manual literature curation
Measurement: association by literature curation

Genes (11):
- BCL2 (BCL2 apoptosis regulator)
- BDNF (brain derived neurotrophic factor)
- BCL2L1 (BCL2 like 1)
- MAPK8 (mitogen-activated protein kinase 8)
- BAX (BCL2 associated X, apoptosis regulator)
- GDNF (glial cell derived neurotrophic factor)
- CASP3 (caspase 3)
- CREB1 (cAMP responsive element binding protein 1)
- GSK3B (glycogen synthase kinase 3 beta)
- ESR1 (estrogen receptor 1)
- AKT1 (AKT serine/threonine kinase 1)

Gene set: salsolinol
An isoquinoline that has formula C10H13NO2. (Chemical Entities of Biological Interest Ontology, CHEBI_113)
Link: http://ctdbase.org/detail.go?type=chem&acc=C036617
